neutral lipid catabolic process
Aspergillus nidulans FGSC A4, Gene Ontology annotations

The chemical reactions and pathways resulting in the breakdown of neutral lipids, lipids only soluble in solvents of very low polarity.

Identifier: GO:0046461
Synonyms: neutral lipid breakdown; neutral lipid catabolism; neutral lipid degradation
Parent terms: is a neutral lipid metabolic process
Child terms with annotated genes: acylglycerol catabolic process (11)
Aspect: biological process
Evidence codes: IBA biological aspect of ancestor

Genes annotated directly (1):
- atg15 (triglyceride lipase ATG15): involved in, IBA

Further genes annotated to more specific terms (11):
ANIA_10805 ANIA_04531 ANIA_05379 ANIA_03276 ANIA_06621 ANIA_06950 ANIA_05183 ANIA_08743 ANIA_07292 ANIA_10875 ANIA_07403
